# Chlorzoxazone

Organism: Homo sapiens
Source: Harmonizome dataset DrugBank Drug Targets
Set type: drug
Association: protein-drug associations by manual literature curation
Measurement: association by literature curation

A member of the class of 1,3-benzoxazoles that is 1,3-benzoxazol-2-ol in which the hydrogen atom at position 5 is substituted by chlorine. A centrally acting muscle relaxant with sedative properties, it is used for the symptomatic treatment of painful muscle spasm. (Chemical Entities of Biological Interest Ontology, CHEBI_3655)

Genes (7):
CYP3A4 CYP2A6 CYP2D6 KCNMA1 CYP2E1 CYP1A2 CYP1A1

Link: http://www.drugbank.ca/drugs/DB00356
